Organism: Homo sapiens
Source: Human Phenotype Ontology gene annotations

Genes with this phenotype in their diseases (7):
- KCNJ10 (potassium inwardly rectifying channel subfamily J member 10): EAST syndrome (ORPHA:199343, very frequent)
- ATP1A1 (ATPase Na+/K+ transporting subunit alpha 1): hypomagnesemia, seizures, and impaired intellectual development 2 (OMIM:618314, 2/2); Primary hypomagnesemia-refractory seizures-intellectual disability syndrome (ORPHA:564178, frequent)
- SLC12A3 (solute carrier family 12 member 3): Gitelman syndrome (OMIM:263800)
- IFT122 (intraflagellar transport 122): cranioectodermal dysplasia 1 (OMIM:218330)
- CLDN19 (claudin 19): renal hypomagnesemia 5 with ocular involvement (OMIM:248190, 12/12)
- FXYD2 (FXYD domain containing ion transport regulator 2): renal hypomagnesemia 2 (OMIM:154020, 4/4)
- CLDN16 (claudin 16): renal hypomagnesemia 3 (OMIM:248250, 41/41)

Phenotype: Renal magnesium wasting
High urine magnesium in the presence of hypomagnesemia.
Identifier: HP:0005567
Parent terms: is a Abnormal urine magnesium concentration
